formate transmembrane transporter activity
Drosophila melanogaster, Gene Ontology annotations

Enables the transfer of formate from one side of a membrane to the other. Formate is also known as methanoate, the anion HCOO- derived from methanoic (formic) acid.

Identifier: GO:0015499
Synonyms: formate uptake permease activity
Parent terms: is a monocarboxylic acid transmembrane transporter activity
Aspect: molecular function
Evidence codes: IDA direct assay

Genes annotated directly (1):
- Prestin (prestin): enables, IDA PMID:22321763
